Relations of Homo sapiens FOXA3 in MSigDB transcription factor motif sets, through Pathway Commons

FOXA3 has its expression controlled by AR; FOXM1; GATA2; GTF3A; HNF4A; NRF1; PITX2; SP1; STAT1; STAT5A; STAT5B; TCF3.